# cellular response to osmotic stress

Organism: Candidozyma auris
Source: Gene Ontology annotations
Aspect: biological process
Evidence codes: IEA electronic annotation

Any process that results in a change in state or activity of a cell (in terms of movement, secretion, enzyme production, gene expression, etc.) as a result of a stimulus indicating an increase or decrease in the concentration of solutes outside the organism or cell.

Genes annotated directly: acts upstream of or within, IEA (5):
B9J08_002792, B9J08_001580, B9J08_000255, B9J08_004369, B9J08_001824

Further genes annotated to more specific terms (2):
- B9J08_000473
- B9J08_000822

Identifier: GO:0071470
Synonyms: cellular osmotic response; cellular osmotic stress response
Parent terms: is a response to osmotic stress; is a cellular response to chemical stress; is a cellular response to abiotic stimulus
Child terms with annotated genes: cellular response to salt stress (1); cellular hyperosmotic response (1)
